Organism: Homo sapiens
Source: Probes & Drugs

Targets (5):
- AKR1C2 (aldo-keto reductase family 1 member C2): biochemical pActivity 4.85
- AR (androgen receptor): cellular pActivity 5.1
- AKR1C1 (aldo-keto reductase family 1 member C1): biochemical pActivity 4.67
- AKR1C3 (aldo-keto reductase family 1 member C3): biochemical pActivity 7.08
- AKR1C4 (aldo-keto reductase family 1 member C4): biochemical pActivity 4.8

Compound: N-(naphthylamino)-benzoate derivative 1
